# periventricular nodular heterotopia

Organism: Caenorhabditis elegans
Source: Alliance of Genome Resources disease annotations
Evidence codes: IEA electronic annotation

A congenital nervous system abnormality characterized by non proper migration of neurons during the early development of the fetal brain.

Associated genes (2):
- agef-1 (SEC7 domain-containing protein): implicated via orthology, IEA based on ARFGEF2 (Hsa)
- fln-1 (Calponin-homology (CH) domain-containing protein;FiLamiN (actin binding protein) homolog): implicated via orthology, IEA based on FLNA (Hsa), Flna (Mmu), Flna (Rno)

Further genes annotated to more specific terms (4):
maph-1.2, arf-1, maph-1.1, Y92H12A.2

Identifier: DOID:0050454
Synonyms: bilateral periventricular nodular heterotopia; BPNH; familial nodular heterotopia; familial nodular heterotopias; NHBP; Periventricular Heterotopia
Parent terms: is a congenital nervous system abnormality; is a Malformations of Cortical Development, Group II
Child terms with annotated genes: periventricular nodular heterotopia 8 (1); periventricular nodular heterotopia 9 (2); periventricular nodular heterotopia 7 (1)
